Organism: Mus musculus
Source: Gene Ontology annotations
Aspect: molecular function
Evidence codes: IBA biological aspect of ancestor; IDA direct assay; IEA electronic annotation; ISO sequence orthology

Genes annotated directly (11):
- AI182371 (expressed sequence AI182371): contributes to, ISO
- C6 (complement component 6): contributes to, ISO
- Gsdma3 (gasdermin A3): enables, IDA PMID:33883744; ISO
- Gsdmd (gasdermin D): enables, IDA (part of pyroptotic cell death; occurs in plasma membrane) PMID:27339137; IDA (part of positive regulation of inflammatory response; part of pyroptotic inflammatory response; occurs in plasma membrane) PMID:27383986; IDA PMID:29195811; IDA PMID:29274245; 4 more
- Gsdme (gasdermin E): enables, IBA; IEA; ISO
- Hc (hemolytic complement): contributes to, ISO
- Mpeg1 (macrophage expressed gene 1): enables, IDA PMID:32064340; IDA PMID:36245269; IDA (part of antigen processing and presentation of exogenous peptide antigen via MHC class I; occurs in phagocytic vesicle membrane) PMID:37347855; ISO
- Panx1 (pannexin 1): enables, IBA
- Panx2 (pannexin 2): enables, IBA
- Panx3 (pannexin 3): enables, IBA
- Prf1 (perforin 1 (pore forming protein)): enables, IDA PMID:21037563; IDA PMID:26306037; IDA PMID:35148176; IDA (has input Casp7; part of protein secretion; occurs in plasma membrane) PMID:35705808; 3 more

Genes annotated directly: contributes to, IEA; ISO (5):
C9, C8g, C7, C8a, C8b

Genes annotated directly: enables, ISO (7):
Gsdmc, Gsdmc2, Gsdmc4, Gsdma2, Pfpl, Gsdma, Gsdmc3

Further genes annotated to more specific terms (21):
Gjb3, Gjb1, Gjb5, Gjd2, Gjd3, Gja10, Gjb6, Gjc2, Gja1, Gje1, Gjc3, Gjb4, Gja8, Gjc1, Gjd4, Gja3, Gja4, Bak1, Gja5, Gja6, Gjb2

GO term: wide pore channel activity
Enables the energy-independent facilitated diffusion of propanediol through a large pore, un-gated channel. Examples include gap junctions, which transport substances from one cell to another; and porins which transport substances in and out of bacteria, mitochondria and chloroplasts.
Identifier: GO:0022829
Synonyms: non-gated, wide pore channel activity
Parent terms: is a channel activity
Child terms with annotated genes: gap junction channel activity (23); porin activity (1); gap junction hemi-channel activity (4)
